Organism: Homo sapiens
Source: GenCC gene-disease validity submissions

Genes (1):
- TBL1XR1 (TBL1X/Y related 1): moderate (autosomal dominant, Ambry Genetics); strong (autosomal dominant, Labcorp Genetics (formerly Invitae)) PMID:23160955 PMID:26740553; strong (autosomal dominant, PanelApp Australia) PMID:9450851 PMID:16007632; definitive (autosomal dominant, G2P) PMID:23160955 PMID:25102098

Disease: intellectual developmental disorder, autosomal dominant 41
Identifier: MONDO:0014842
